Spinal Muscular Atrophy with Congenital Bone Fractures 2
Homo sapiens, Rat Genome Database disease ontology annotations

Identifier: DOID:9007555
Synonyms: SMABF2
Parent terms: is a Spinal Muscular Atrophy with Congenital Bone Fractures
Evidence codes: IAGP association of genotype and phenotype

Genes annotated directly (1):
- ASCC1 (activating signal cointegrator 1 complex subunit 1): IAGP from ClinVar; IAGP from OMIM; IAGP from ClinVar PMID:16199547; 1 more
